Gene set: GOMF_RETINYL_PALMITATE_ESTERASE_ACTIVITY
Species: Mus musculus
Database: MSigDB 2026.2.Mm, GO molecular function
Description: retinyl-palmitate esterase activity
Exact source: GO:0050253

Members (19):
- Cel (carboxyl ester lipase)
- Ces1a (carboxylesterase 1A)
- Ces1b (carboxylesterase 1B)
- Ces1c (carboxylesterase 1C)
- Ces1d (carboxylesterase 1D)
- Ces1e (carboxylesterase 1E)
- Ces1f (carboxylesterase 1F)
- Ces1g (carboxylesterase 1G)
- Ces1h (carboxylesterase 1H)
- Ces2a (carboxylesterase 2A)
- Ces2c (carboxylesterase 2C)
- Ces2e (carboxylesterase 2E)
- Ces2g (carboxylesterase 2G)
- Ces2h (carboxylesterase 2H)
- Lipe (lipase E, hormone sensitive type)
- Plb1 (phospholipase B1)
- Pnlip (pancreatic lipase)
- Pnpla2 (patatin-like phospholipase domain containing 2)
- Rpe65 (retinal pigment epithelium 65)
